Organism: Homo sapiens
Source: Harmonizome dataset Pathway Commons Protein-Protein Interactions
Set type: interacting protein
Association: protein-protein associations from low-throughput or high-throughput protein-protein interaction data
Measurement: association by data aggregation

Genes (8):
- STX3 (syntaxin 3)
- STX4 (syntaxin 4)
- STX1A (syntaxin 1A)
- SYNCRIP (synaptotagmin binding cytoplasmic RNA interacting protein)
- TFAP2B (transcription factor AP-2 beta)
- SGTA (small glutamine rich tetratricopeptide repeat co-chaperone alpha)
- SYT1 (synaptotagmin 1)
- STX2 (syntaxin 2)

Gene list: SYT4
synaptotagmin IV.  (NCBI Entrez Gene Database, 6860)
Link: http://www.ncbi.nlm.nih.gov/gene/6860
